Relations of Homo sapiens DLC1 in curated interaction databases, through Pathway Commons

DLC1 interacts with ACOT7 (IntAct/BioGRID) [PMID 24412244]; AKT1 (BioGRID/HPRD) [PMID 16338927]; AOPEP (IntAct/BioGRID) [PMID 24412244]; BAAT (IntAct/BioGRID) [PMID 24412244]; C17orf75 (IntAct/BioGRID) [PMID 28514442]; CAV1 (BioGRID) [PMID 16951145, 22693251]; CCDC180 (IntAct/BioGRID) [PMID 24412244]; CDC14B (IntAct/BioGRID) [PMID 24412244]; CEP19 (HPRD) [PMID 16189514]; CORO2A (IntAct/BioGRID) [PMID 24412244]; CTSV (IntAct/BioGRID) [PMID 24412244]; CUL1 (BioGRID) [PMID 24082123]; CUL2 (BioGRID) [PMID 24082123]; CUL3 (BioGRID) [PMID 24082123]; CUL4A (BioGRID) [PMID 24082123]; DDB1 (BioGRID) [PMID 24082123]; DDX19B (BioGRID) [PMID 33961781]; DISC1 (IntAct) [PMID 31413325]; FANCC (IntAct/BioGRID) [PMID 24412244]; FBP2 (IntAct/BioGRID) [PMID 24412244]; FBXW5 (BioGRID) [PMID 24082123]; FEM1B (IntAct/BioGRID) [PMID 28514442, 33961781]; FZR1 (BioGRID) [PMID 33306668]; HEMGN (IntAct/BioGRID) [PMID 24412244]; HSD17B3 (IntAct/BioGRID) [PMID 24412244].
DLC1 interacts with LACC1 (IntAct/BioGRID) [PMID 28514442, 33961781]; MAPK3 (BioGRID) [PMID 24412244]; MAPKAPK3 (IntAct) [PMID 24412244]; PFKM (IntAct/BioGRID) [PMID 24412244]; PKM (IntAct/BioGRID) [PMID 24412244]; PPP3R2 (IntAct/BioGRID) [PMID 24412244]; PTEN (BioGRID) [PMID 19482022]; RANGAP1 (IntAct/BioGRID) [PMID 24412244]; RASA1 (IntAct/BioGRID) [PMID 19151751, 24412244]; RHOA (BioGRID) [PMID 32203420]; RPS6KA1 (BioGRID) [PMID 16338927]; S100A10 (BioGRID) [PMID 21372205]; SFRP4 (IntAct/BioGRID) [PMID 24412244]; SMAD1 (IntAct/BioGRID) [PMID 24412244]; STARD13 (BioGRID) [PMID 32203420]; STX17 (IntAct/BioGRID) [PMID 24412244]; TDRD7 (IntAct/BioGRID) [PMID 24412244]; TGFB1 (IntAct/BioGRID) [PMID 24412244]; TMEFF1 (IntAct/BioGRID) [PMID 24412244]; TMEM129 (IntAct/BioGRID) [PMID 24412244]; TMOD1 (IntAct/BioGRID) [PMID 24412244]; TNS1 (IntAct/DIP) [PMID 17517630]; TNS2 (BioGRID) [PMID 16951145]; TNS3 (IntAct) [PMID 19732724]; TRMO (IntAct/BioGRID) [PMID 24412244].
DLC1 interacts with USP4 (IntAct/BioGRID) [PMID 24412244]; USP7 (BioGRID) [PMID 35322810]; UTP6 (IntAct/BioGRID) [PMID 30021884]; WWC1 (BioGRID) [PMID 16684779, 24682284]; WWC2 (BioGRID) [PMID 24682284]; WWC3 (BioGRID) [PMID 24682284]; XPA (IntAct/BioGRID) [PMID 24412244]; YWHAG (IntAct/BioGRID) [PMID 36931259]; ZNF189 (IntAct/BioGRID) [PMID 24412244]; ZNF510 (IntAct/BioGRID) [PMID 24412244].
DLC1 is in a complex with DLGAP1 (CORUM) [PMID 10844022]; MYO5A (CORUM) [PMID 10844022].